negative regulation of endocytosis
Dictyostelium discoideum, Gene Ontology annotations

Any process that stops, prevents, or reduces the frequency, rate or extent of endocytosis.

Identifier: GO:0045806
Synonyms: down regulation of endocytosis; down-regulation of endocytosis; downregulation of endocytosis
Parent terms: is a regulation of endocytosis; is a negative regulation of transport; is a negative regulation of cellular component organization
Regulates: negatively regulates endocytosis
Child terms with annotated genes: negative regulation of pinocytosis (5); negative regulation of phagocytosis (15)
Aspect: biological process
Evidence codes: IMP mutant phenotype

Genes annotated directly (1):
- rasB (Ras GTPase): acts upstream of or within, IMP PMID:10725225

Further genes annotated to more specific terms (16):
DDB_G0294557, rheb, piaA, drkD, ChLim, paxB, proA, abpE-1, DDB_G0288977, abpE-2, proB, ndkC-1, pkbA, lst8, rapA, ndkC-2
